Organism: Homo sapiens
Source: Harmonizome dataset GO Biological Process Annotations 2023
Set type: biological process
Association: gene-biological process associations from curated gene annotations
Measurement: association by literature curation

Genes (11):
BTAF1, CDT1, DDX11, DTX3L, GMNN, HMBOX1, KDM4D, MED9, PARP9, WAPL, ZNF618

Gene list: regulation of chromatin binding
Any process that modulates the frequency, rate or extent of chromatin binding. Chromatin binding is the selective interaction with chromatin, the network of fibers of DNA, protein, and sometimes RNA, that make up the chromosomes of the eukaryotic nucleus during interphase. (Gene Ontology, GO_0035561)
Link: http://amigo.geneontology.org/amigo/term/GO_0035561
